PD089641
Homo sapiens, Probes & Drugs

Targets (5):
- CHRNA3 (cholinergic receptor nicotinic alpha 3 subunit): cellular pActivity 7.43
- CHRNA4 (cholinergic receptor nicotinic alpha 4 subunit): cellular pActivity 7.48
- CHRNB4 (cholinergic receptor nicotinic beta 4 subunit): cellular pActivity 7.43
- SLC6A2 (solute carrier family 6 member 2): cellular pActivity 5.82
- SLC6A3 (solute carrier family 6 member 3): cellular pActivity 5.76
